microRNA set: megakaryocyte development
Species: Mus musculus
Database: miEAA, miRPathDB GO Biological process mature

microRNAs (12):
- mmu-miR-135b-5p
- mmu-miR-23a-3p
- mmu-miR-449b
- mmu-miR-135a-5p
- mmu-miR-449c-5p
- mmu-miR-511-5p
- mmu-miR-23b-3p
- mmu-miR-532-5p
- mmu-miR-34a-5p
- mmu-miR-449a-5p
- mmu-miR-34c-5p
- mmu-miR-582-5p
